Portal hypertension
Homo sapiens, Enrichr library Rare Diseases GeneRIF Gene Lists

Set type: genes associated with a disease
Resource: https://www.ncbi.nlm.nih.gov/gene/about-generif

Genes (201):
ABCB11, ACE, ACVRL1, ADAMTS13, ADRB2, ADRB3, AGTR1, AKT1, ALB, ANGPT1, ANGPT2, APOE, APTR, AQP1, ARRB1, ARRB2, ATP8B1, BAX, BBC3, BHMT, BMP7, BMPR1A, BMPR2, C4A, CAV1,
CAV2, CAV3, CBS, CCN2, CD14, CD163, CD4, CDKN2A, CELA1, CFTR, CHGA, COL18A1, CPEB1, CPEB4, CRP, CST3, CTC1, CTH, CTLA4, CTNNB1, CXCL10, CXCL11, CXCL12, CXCL9, CXCR3,
CYBB, CYP19A1, DDAH2, DGUOK, DUOX1, DUOX2, ECE1, EDN1, EDN3, EDNRA, EDNRB, EFNB2, ELANE, ELN, ENG, ESR1, ESR2, F2, F5, F9, FGB, FGF7, FLT1, FOXP3, GDF2,
GRK2, GSTP1, HAVCR2, HBA1, HES7, HIF1A, HMOX1, HTR2B, IFNL3, IKZF1, IL2RA, IL6, IL7R, ITGB3, ITLN1, ITPA, JAK2, KCNA5, KCNN3, KDR, KLF2, KRT23, LBP, LCN2, LCOR,
LIPA, LOXL2, LTA, MADCAM1, MAN1B1, MBL2, MIR122, MIR126, MIR139, MIR219A1, MIR219A2, MIR22, MIR34A, MIR615, MMP2, MMP3, MMP9, MPL, MTHFR, NAT2, NFKB1, NFKB2, NOS2, NOS3, NOTCH1,
NOX1, NOX4, NPPA, NPPB, NPPC, NR0B2, NR1D1, NR1H4, NR1I2, NT5E, PCDH20, PDCD1, PDE5A, PI3, PIK3R1, PKD1, PKHD1, PLAU, PLG, PMM2, PNPLA3, PPARA, PPARG, PRKCA, PRKCB,
PRKCG, PRL, PTGIS, RARA, RARB, RARG, RBP4, RBPJ, RELA, RNASE3, ROCK2, RUNX1, S100A4, SELP, SERPINA1, SERPINA12, SERPINE1, SHBG, SLC10A1, SLC10A2, SLC6A4, SMAD2, SMAD3, SMAD4, SOD1,
SOD2, SPP1, SST, STAT3, TGFB1, THBD, THBS1, TIE1, TIMP1, TNC, TNF, TNFRSF12A, TNFRSF1A, TP53, TPH1, TPH2, TRPC6, UTS2, UTS2B, UTS2R, VASH1, VCAM1, VEGFA, VEGFD, VWF,
XDH
